Organism: Xenopus tropicalis
Source: Xenbase phenotype annotations

Genes whose perturbation gives this phenotype (2):
- chst3 (carbohydrate (chondroitin 6) sulfotransferase 3): morpholino injection PMID:36998246
- chst1 (carbohydrate (keratan sulfate Gal-6) sulfotransferase 1): morpholino injection PMID:36998246

Phenotype: decreased size of the otic vesicle
An abnormal reduction in the size of the otic vesicle.
Identifier: XPO:0128906
Synonyms: abnormally small otic vesicle
